Gene set: cyclic nucleotide metabolic process (GO:0009187)
Species: Caenorhabditis elegans
Database: WormEnrichr library Coexpression Predicted GO Biological Process 2018
Set type: genes predicted for the term from their co-expression with genes already linked to it

Genes (200):
acr-2, egl-3, lgc-41, gpcp-1, npr-28, unc-64, unc-104, gbb-1, dyn-1, daf-38, ubc-17, trp-1, tbc-8, madd-4, lron-14, che-12, snt-4, mgl-2, unc-73, M03C11.1, tpa-1, lgc-39, marc-5, gcy-15, nmr-1,
che-3, ptl-1, dop-3, glc-3, dop-5, unc-41, unc-8, nca-2, cmk-1, lin-14, cal-4, clip-1, pde-3, cca-1, F21D12.3, avr-14, lgc-46, snet-1, unc-13, ubc-21, ccb-1, snn-1, ckk-1, ser-3, npr-27,
npr-16, twk-17, unc-17, tyra-2, lgc-58, lim-4, gpa-3, mec-18, scd-2, mec-1, unc-9, sol-1, tbc-18, rab-3, gnrr-4, jph-1, tax-6, ida-1, gar-2, nhr-6, kcc-2, gpa-7, unc-77, kvs-1, camt-1,
lgc-56, npr-3, ncx-4, tig-2, jnk-1, plc-1, F10E7.9, bug-1, glr-5, unc-2, syd-1, unc-58, inpp-1, trk-1, gcy-8, dop-1, aat-5, cdkl-1, glr-3, acy-1, snt-1, egl-47, unc-25, gcy-32, gcy-18,
ift-139, eat-4, acy-2, daf-5, amt-2, egl-2, osm-1, gbb-2, F54C9.7, olrn-1, rbf-1, tmc-1, che-11, lite-1, egl-19, tom-1, deg-3, irk-1, mec-9, gar-1, lgc-57, npr-18, snt-7, mod-1, pde-1,
acr-12, flp-9, ceh-24, cha-1, rimb-1, abts-3, unc-79, dop-2, kin-1, unc-31, ptp-3, lgc-50, mec-4, pdfr-1, cpna-4, lgc-30, mapk-15, aex-3, flp-18, dgk-1, cwp-5, pde-4, cpna-5, egl-21, unc-10,
ser-7, ncx-5, npr-4, rga-6, qui-1, egl-10, sulp-1, lgc-38, tbc-16, ckr-2, klu-1, amt-3, gpa-2, slo-2, unc-80, kcnl-2, sbt-1, twk-43, glr-1, gcy-23, flp-1, cat-1, cab-1, klu-2, unc-36,
egl-8, sad-1, nlp-14, daf-7, ser-2, grk-2, mps-1, lad-2, lgc-4, sta-1, trp-2, cho-1, daf-37, mec-7, tag-180, frm-3, unc-103, cdka-1, snt-3, slo-1, unc-7, unc-18, unc-14, mgl-3, tyra-3
